# PDZ domain binding

Organism: Mus musculus
Source: Gene Ontology annotations
Aspect: molecular function
Evidence codes: IDA direct assay; IEA electronic annotation; IPI physical interaction; ISO sequence orthology; ISS sequence or structural similarity; NAS non-traceable author statement; TAS traceable author statement

Binding to a PDZ domain of a protein, a domain found in diverse signaling proteins.

Genes annotated directly (37):
- Ccdc88c (coiled-coil domain containing 88C): enables, IPI with UniProtKB:O14640 PMID:14750955
- Gng5 (G protein subunit gamma 5): enables, IEA; ISO PMID:23209302
- Rapgef2 (Rap guanine nucleotide exchange factor (GEF) 2): enables, ISS; IEA; ISO
- Gng12 (guanine nucleotide binding protein (G protein), gamma 12): enables, IEA; ISO PMID:23209302
- Lnx1 (ligand of numb-protein X 1): enables, IDA PMID:9535908; IEA
- Kirrel3 (kirre like nephrin family adhesion molecule 3): enables, NAS PMID:12665856
- Slc26a6 (solute carrier family 26, member 6): enables, IDA PMID:16141316
- Acvr2a (activin receptor IIA): enables, IPI with UniProtKB:Q9D6K5-3 PMID:16648306
- Nkd1 (naked cuticle 1): enables, IPI with UniProtKB:P51140 PMID:11356022
- Tgfbr3 (transforming growth factor, beta receptor III): enables, IPI with Gipc1 PMID:11546783
- Cntnap4 (contactin associated protein-like 4): enables, IDA PMID:25279559; IEA
- Exoc4 (exocyst complex component 4): enables, IPI with Dlg3 PMID:12738960; ISO
- Cldn16 (claudin 16): enables, ISS; IEA; ISO
- Lpar1 (lysophosphatidic acid receptor 1): enables, IPI with UniProtKB:O15085 PMID:15755723; IPI with UniProtKB:Q9NZN5 PMID:15755723
- Cadm1 (cell adhesion molecule 1): enables, IPI with Pals2 PMID:12826663
- Slc9a3 (solute carrier family 9 (sodium/hydrogen exchanger), member 3): enables, IDA PMID:16141316
- Gopc (golgi associated PDZ and coiled-coil motif containing): enables, ISS PMID:27834195
- Shisa9 (shisa family member 9): enables, IPI with Lin7b (has input Lin7b) PMID:24498314; IPI with Dynlt3 (has input Dynlt3) PMID:24498314; IPI with PR:Q62083 (has input PR:Q62083) PMID:24498314; IPI with Dlg4 (has input Dlg4) PMID:24498314; 4 more
- Cntnap2 (contactin associated protein-like 2): enables, IPI with Cntnap2 (occurs in brain) PMID:25977097; IEA
- Grm7 (glutamate receptor, metabotropic 7): enables, TAS PMID:12065412; ISO
- Cript (cysteine-rich PDZ-binding protein): enables, ISS; ISO; IEA
- Adgrb1 (adhesion G protein-coupled receptor B1): enables, IPI with Dlg4 PMID:23782696
- Arhgap29 (Rho GTPase activating protein 29): enables, IEA; ISO PMID:23209302
- Crim1 (cysteine rich transmembrane BMP regulator 1): enables, IEA; ISO PMID:23209302
- Lpar2 (lysophosphatidic acid receptor 2): enables, IPI with UniProtKB:O15085 PMID:15755723; IPI with UniProtKB:Q9NZN5 PMID:15755723
- Plekha2 (pleckstrin homology domain containing A2): enables, IPI with UniProtKB:Q12923 PMID:14516276
- Abtb3 (ankyrin repeat and BTB domain containing 3): enables, IPI with Dlg3 (has input Dlg3) PMID:37261953; IPI with PR:Q62083 (has input PR:Q62083) PMID:37261953; IPI with Dlg4 (has input Dlg4) PMID:37261953; IPI with Dlg2 (has input Dlg2) PMID:37261953
- Musk (muscle, skeletal, receptor tyrosine kinase): enables, IPI with Pdzrn3 PMID:17576800
- Gpr37 (G protein-coupled receptor 37): enables, IPI with Mpdz (part of dendrite development; occurs in brain) PMID:25977097
- Fzd8 (frizzled class receptor 8): enables, IPI with Gopc PMID:11520064; IEA; ISO
- Kif14 (kinesin family member 14): enables, IEA; ISO PMID:23209302
- Grid2 (glutamate receptor, ionotropic, delta 2): enables, IPI with Shank2 PMID:15207857; ISO; IEA
- Shisa6 (shisa family member 6): enables, IPI with Dlg4 PMID:26931375
- Tmem88 (transmembrane protein 88): enables, IDA (has input Dvl1) PMID:21044957
- Lnx2 (ligand of numb-protein X 2): enables, IDA PMID:11922143; IEA
- Igsf5 (immunoglobulin superfamily, member 5): enables, IDA PMID:12773569
- Acox1 (acyl-Coenzyme A oxidase 1, palmitoyl): enables, ISO PMID:23209302

Genes annotated directly: enables, ISO (52):
- Adgrl2 (adhesion G protein-coupled receptor L2)
- Apba1 (amyloid beta precursor protein binding family A member 1)
- Aqp2 (aquaporin 2)
- Atp2b1 (ATPase, Ca++ transporting, plasma membrane 1)
- Atp2b3 (ATPase, Ca++ transporting, plasma membrane 3)
- Baiap2 (brain-specific angiogenesis inhibitor 1-associated protein 2)
- Cacna1d (calcium channel, voltage-dependent, L type, alpha 1D subunit)
- Cask (calcium/calmodulin dependent serine protein kinase)
- Cit (citron)
- Ctbp1 (C-terminal binding protein 1)
- Cxxc4 (CXXC finger 4)
- Dlg1 (discs large MAGUK scaffold protein 1)
- Dlg2 (discs large MAGUK scaffold protein 2)
- Dlg3 (discs large MAGUK scaffold protein 3)
- Dlgap3 (DLG associated protein 3)
- Dock4 (dedicator of cytokinesis 4)
- Dtna (dystrobrevin alpha)
- Erc2 (ELKS/RAB6-interacting/CAST family member 2)
- Fzd7 (frizzled class receptor 7)
- Gipc1 (GIPC PDZ domain containing family, member 1)
- Gja1 (gap junction protein, alpha 1)
- Gria1 (glutamate receptor, ionotropic, AMPA1 (alpha 1))
- Gria2 (glutamate receptor, ionotropic, AMPA2 (alpha 2))
- Grik5 (glutamate receptor, ionotropic, kainate 5 (gamma 2))
- Grin2c (glutamate receptor, ionotropic, NMDA2C (epsilon 3))
- Grip1 (glutamate receptor interacting protein 1)
- Kcnj12 (potassium inwardly-rectifying channel, subfamily J, member 12)
- Kcnj4 (potassium inwardly-rectifying channel, subfamily J, member 4)
- Kcnj9 (potassium inwardly-rectifying channel, subfamily J, member 9)
- Kidins220 (kinase D-interacting substrate 220)
- L1cam (L1 cell adhesion molecule)
- Lin7a (lin-7 homolog A, crumbs cell polarity complex component)
- Lin7b (lin-7 homolog B, crumbs cell polarity complex component)
- Lrp2 (low density lipoprotein receptor-related protein 2)
- Lzts3 (leucine zipper, putative tumor suppressor family member 3)
- Map2k2 (mitogen-activated protein kinase kinase 2)
- Mpp2 (membrane protein, palmitoylated 2 (MAGUK p55 subfamily member 2))
- Mpp3 (membrane protein, palmitoylated 3 (MAGUK p55 subfamily member 3))
- Muc17 (mucin 17, cell surface associated)
- Nlgn1 (neuroligin 1)
- Nos1ap (nitric oxide synthase 1 (neuronal) adaptor protein)
- Pdzk1 (PDZ domain containing 1)
- Phaf1 (phagosome assembly factor 1)
- Ppfia1 (protein tyrosine phosphatase, receptor type, f polypeptide (PTPRF), interacting protein (liprin), alpha 1)
- Rps6ka1 (ribosomal protein S6 kinase A1)
- Rps6kb1 (ribosomal protein S6 kinase B1)
- Slc22a21 (solute carrier family 22 (organic cation transporter), member 21)
- Slc22a5 (solute carrier family 22 (organic cation transporter), member 5)
- Slc34a1 (solute carrier family 34 (sodium phosphate), member 1)
- Snta1 (syntrophin, acidic 1)
- Synj2 (synaptojanin 2)
- Tcf3 (transcription factor 3)

Genes annotated directly: enables, ISO; IEA (12):
- Grik2 (glutamate receptor, ionotropic, kainate 2 (beta 2))
- Sntb1 (syntrophin, basic 1)
- Atp2b4 (ATPase, Ca++ transporting, plasma membrane 4)
- Ushbp1 (USH1 protein network component harmonin binding protein 1)
- Lin7c (lin-7 homolog C, crumbs cell polarity complex component)
- Hcn2 (hyperpolarization-activated, cyclic nucleotide-gated K+ 2)
- Dmd (dystrophin, muscular dystrophy)
- Nherf1 (NHERF family PDZ scaffold protein 1)
- Cacng3 (calcium channel, voltage-dependent, gamma subunit 3)
- Tamalin (trafficking regulator and scaffold protein tamalin)
- Sstr2 (somatostatin receptor 2)
- Sdc2 (syndecan 2)

Genes annotated directly: enables, ISS; ISO (7):
- Atp2b2 (ATPase, Ca++ transporting, plasma membrane 2)
- Erc1 (ELKS/RAB6-interacting/CAST family member 1)
- Cxadr (coxsackie virus and adenovirus receptor)
- Pten (phosphatase and tensin homolog)
- Slc22a12 (solute carrier family 22 (organic anion/cation transporter), member 12)
- Dlg4 (discs large MAGUK scaffold protein 4)
- Clcn3 (chloride channel, voltage-sensitive 3)

Genes annotated directly: enables, IEA; ISO (18):
Prkn, Cftr, Slc22a4, Fzd3, Nsf, Fzd1, Plekha1, Srr, Fzd2, Fzd4, Arhgef16, Psen1, Sntg2, Adam17, F11r, Tbc1d10a, Llgl2, Adrb1

Identifier: GO:0030165
Synonyms: DHR-domain binding; GLGF-domain binding
Parent terms: is a protein domain specific binding
